Organism: Arabidopsis thaliana
Source: Gene Ontology annotations
Aspect: biological process
Evidence codes: IEP expression pattern; IMP mutant phenotype

Genes annotated directly (1):
- NLA (SPX (SYG1/Pho81/XPR1) domain-containing protein): acts upstream of or within, IEP PMID:18753285; IMP PMID:18753285

GO term: response to benzoic acid
Any process that results in a change in state or activity of a cell or an organism (in terms of movement, secretion, enzyme production, gene expression, etc.) as a result of a benzoic acid stimulus.
Identifier: GO:0080021
Synonyms: response to benzoic acid stimulus
Parent terms: is a response to oxygen-containing compound
